nucleoside triphosphate biosynthetic process
Saccharomyces cerevisiae S288C, Gene Ontology annotations

The chemical reactions and pathways resulting in the formation of a nucleoside triphosphate, a compound consisting of a nucleobase linked to a deoxyribose or ribose sugar esterified with triphosphate on the sugar.

Identifier: GO:0009142
Synonyms: nucleoside triphosphate anabolism; nucleoside triphosphate biosynthesis; nucleoside triphosphate formation; nucleoside triphosphate synthesis
Parent terms: is a biosynthetic process; is a nucleoside triphosphate metabolic process
Child terms with annotated genes: GTP biosynthetic process (4); UTP biosynthetic process (1); CTP biosynthetic process (5); ATP biosynthetic process (19)
Aspect: biological process
Evidence codes: IBA biological aspect of ancestor; IDA direct assay; IEA electronic annotation

Genes annotated directly (2):
- ADK2 (adenylate kinase ADK2): involved in, IBA
- YNK1 (nucleoside diphosphate kinase): involved in, IDA PMID:5793714; IBA; IEA

Further genes annotated to more specific terms (26):
ATP1, ATP14, ATP15, ATP16, ATP17, ATP18, ATP19, ATP2, ATP20, ATP3, ATP4, ATP5, ATP6, ATP7, ATP8, DAS2, IMD2, IMD3, IMD4, MCO10, NCA3, OLI1, TIM11, URA7, URA8,
URK1
